Relations of Homo sapiens SYT12 in curated interaction databases, through Pathway Commons

SYT12 interacts with AGRN (BioGRID) [PMID 29872149]; ATP2A3 (IntAct/BioGRID) [PMID 28514442, 33961781]; B4GALT5 (IntAct/BioGRID) [PMID 28514442, 33961781]; CCDC77 (IntAct/BioGRID) [PMID 28514442, 33961781]; CEP78 (BioGRID) [PMID 33961781]; CFTR (IntAct) [PMID 35156780]; DNAJC5 (BioGRID) [PMID 29997244]; ENO1 (BioGRID) [PMID 22658674]; ENTPD7 (IntAct/BioGRID) [PMID 28514442, 33961781]; GMCL1 (IntAct/BioGRID) [PMID 28514442, 33961781]; HNRNPH1 (BioGRID) [PMID 26760575]; HTT (IntAct/BioGRID) [PMID 28514442, 33961781]; LEMD3 (IntAct/BioGRID) [PMID 28514442, 33961781]; MADD (IntAct/BioGRID) [PMID 28514442, 33961781]; MFAP3 (IntAct/BioGRID) [PMID 28514442, 33961781]; MOV10 (BioGRID) [PMID 22658674]; NXF1 (BioGRID) [PMID 22658674]; NXPE3 (IntAct/BioGRID) [PMID 28514442, 33961781]; OCLN (IntAct/BioGRID) [PMID 28514442]; PDK2 (IntAct/BioGRID) [PMID 28514442, 33961781]; PDK3 (IntAct/BioGRID) [PMID 28514442, 33961781]; TGOLN2 (BioGRID) [PMID 35696571]; VANGL1 (BioGRID) [PMID 33961781]; ZNF445 (IntAct/BioGRID) [PMID 28514442, 33961781].